# TGIF2LY (TGFB induced factor homeobox 2 like Y-linked)

Organism: Homo sapiens
Source: ChEA3 tissue library, upper GI
Content: genes co-expressed with the factor in samples of this tissue

Co-expressed genes (300):
TIMM17BP1, COX6A1P3, HMGN1P13, KRTAP13-3, RP11-340I6.11, FAM8A2P, RP11-756G12.1, GDF3, HCG4P8, RP3-461F17.2, RP11-397E7.2, KRTAP10-9, AC012078.2, UBE2Q2P9, AK3P2, AC007395.4, RP5-1052M9.1, RP11-810K23.7, RP11-263F14.3, DBIP1, RP1-232L24.1, CH507-236L23.5, RP11-197B12.1, AC138623.1, RP11-372K20.1,
ELOCP29, TRBJ1-5, NTSR2, RP5-866L20.2, AC007326.12, RP11-463C8.5, RP11-368P15.1, AC096553.5, TECRP2, PCBP2P3, H4C7, TRBJ1-4, UTF1, ELOCP18, KB-1410C5.4, RP11-471N19.1, RP1-253B10.1, GZMH, AC007559.1, RPL12P50, RP11-829H16.1, CTD-2342N23.2, RP11-126O22.1, RP11-432M8.1, SUMO2P4,
RPL31P56, RP11-382N13.4, RP11-478H16.1, RP11-718L23.1, AF228730.8, HNRNPDLP2, HLA-DRB8, AC087651.2, RP11-34H11.6, TRAJ41, CYP46A4P, MTND5P9, RPL7P30, RP11-164N20.2, HMGB1P15, AC079305.5, RP3-329A5.1, AC079150.2, ATP6V1G1P3, MTND3P19, AC073135.3, CTC-451A6.5, RP11-744K17.3, RP4-725G10.4, AC006509.4,
RP11-471G13.2, RP11-365O16.1, DSTNP4, AGPS-DT, RP11-214N16.2, RP11-76E16.2, RP5-1012F16.2, MTCL1P1, RP11-707E21.1, AC023274.6, PGBD4P4, AB019438.66, ABC8-43014700C16.1, ABC9-43961700F1.1, ABHD17AP7, ABHD17AP8, AC002486.3, AC004386.3, AC005042.1, AC005609.2, AC006328.1, AC006335.10, AC006335.6, AC006366.3, AC006499.9,
AC006989.2, AC007064.29, AC007274.5, AC007322.3, AC007322.5, AC007742.3, AC007967.2, AC008622.1, AC008641.1, AC008984.5, AC009121.1, LINC03052, AC009892.2, AC010086.5, AC010141.1, AC010141.4, AC010141.8, AC010518.2, AC010518.3, AC011380.1, AC012005.2, AC012363.1, AC013269.5, AC016734.1, AC018902.1,
AC022210.1, AC023274.4, AC024361.1, AC026449.1, AC027124.3, AC055866.1, AC062016.1, AC069499.1, AC073130.2, AC073987.2, AC074033.1, AC078974.2, AC080002.1, AC083939.1, AC091069.1, AC091304.1, AC092628.3, AC097499.2, AC098784.1, AC103563.6, AC104581.1, AC105009.1, AC107399.1, AC126407.1, AC133104.2,
AC137527.2, AC137675.1, AC151960.1, AC226150.3, AE000659.41, AF196972.10, AF228730.5, AKIRIN2P1, AL049872.1, AL135842.1, AL138751.1, AL158839.1, AL162151.3, AL162426.1, AL356135.1, AL645922.1, AP000244.11, AP000350.8, AP000358.5, AP000435.3, AP000457.2, AP000859.4, AP001506.1, AP001888.1, AP006288.1,
APOBEC3AP1, ARL2BPP10, B3GNT2P1, B3GNTL1P2, BNIP3P2, BNIP3P6, BOD1P2, BPY2DP, XTBD1P1, XTBD1P2, XTBD1P3, CDY15P, CDY17P, CDY19P, CDY1B, CDY20P, CDY2B, CDY8P, CH17-184J24.2, CH17-184J24.3, CH17-184J24.4, CH17-212P11.6, CH17-219N22.1, CH17-220P3.1, CH17-220P3.2,
CH17-220P3.3, CH17-223I5.10, CH17-223I5.7, CHEK2P4, CHEK2P5, CNN2P11, COX17P1, CR753845.1, CR759815.1, CR847794.1, CRIP1P1, CRYGGP, CSTP2, CT47A1, CT47A10, CT47A2, CT47A3, CT47A4, CT47A5, CT47A8, CT47A9, CTC-233O10.1, CTC-360J11.6, CTC-457E21.7, CTD-2008P7.7,
CTD-2011G17.1, CTD-2031P19.4, CTD-2132H18.3, CTD-2132H18.5, CTD-2151A2.2, CTD-2194M22.1, CTD-2197M16.1, CTD-2200P10.3, CTD-2331H12.9, CTD-2335L22.6, CTD-2351A8.1, CTD-2358C21.2, CTD-2579N5.4, CTD-3073N11.7, CTD-3187F8.7, CTD-3216D2.4, CXorf51A, CYCSP27, CYCSP30, CYCSP42, CYCSP44, CYP2A7P1, CYP2C56P, CYP2C59P, CYP3A137P,
CYP4F36P, DASS-23B5.2, DASS-397D15.4, DASS-397D15.5, DDX39BP1, DEFA11P, DEFA7P, DEFB108C, DEFB115, DEFB116, DLGAP5P1, DNAJC19P2, DBET, E2F6P2, EIF4A3P1, FABP12P1, FAM166AP10, FAM197Y1P, FAM8A5P, FAM90A21P, FGFR1OP2P1, FGFR3P1, FTH1P9, FTLP13, FTLP16,
GAGE12C, GAGE12D, GAGE12H, GAPDHP17, GAPDHP53, GCNT1P4, GEMIN2P1, GNG5P1, GPM6BP1, GPM6BP2, GPM6BP3, GRAMD4P6, GS1-309P15.3, GTF2IP22, GU182338.2, GU182339.12, GU182339.6, GU182343.1, GU182343.5, GU182347.12, GU182351.10, GU182351.11, GU182352.6, GU182353.5, GU182354.3
